humoral immune response (GO:0006959)
Rattus norvegicus, miEAA, GO Annotations indirect mature

microRNAs (4):
rno-miR-128-3p, rno-miR-210-5p, rno-miR-34a-3p, rno-miR-34a-5p
